Relations of Homo sapiens PGAP6 in curated interaction databases, through Pathway Commons

PGAP6 interacts with ASIC4 (IntAct/BioGRID) [PMID 28514442, 33961781]; ATF2 (BIND) [PMID 15546613]; ATP1B4 (IntAct/BioGRID) [PMID 26186194, 28514442, 33961781]; CLEC12B (BioGRID) [PMID 33961781]; CMTM5 (BioGRID) [PMID 33961781]; CTBP2 (BioGRID) [PMID 30585266]; CUL4A (BioGRID) [PMID 30945288]; CYSRT1 (IntAct/BioGRID) [PMID 32296183]; E2F4 (BIND) [PMID 11799067, 15525513, 15782160]; ESR1 (BIND) [PMID 15345050]; GALNT10 (BioGRID) [PMID 33961781]; H3-4 (BIND) [PMID 16025112]; HNRNPK (IntAct/BioGRID) [PMID 32296183]; JUN (BIND) [PMID 15546613]; KLRC1 (BioGRID) [PMID 33961781]; KRT31 (IntAct/BioGRID) [PMID 32296183]; KRTAP1-1 (IntAct/BioGRID) [PMID 32296183]; KRTAP10-3 (BioGRID) [PMID 25416956]; KRTAP10-7 (IntAct/BioGRID) [PMID 25416956]; KRTAP10-8 (IntAct/BioGRID) [PMID 32296183]; KRTAP12-3 (IntAct/BioGRID) [PMID 32296183]; KRTAP5-9 (IntAct/BioGRID) [PMID 32296183]; KRTAP6-3 (BioGRID) [PMID 32296183]; LDLRAD1 (BioGRID) [PMID 33961781]; NBPF19 (BioGRID) [PMID 32296183].
PGAP6 interacts with NOTCH2NLA (BioGRID) [PMID 32296183]; NOTCH2NLC (IntAct) [PMID 32296183]; PCDHGC5 (BioGRID) [PMID 33961781]; POLR2A (BIND) [PMID 15899964]; RBL2 (BIND) [PMID 15525513]; REL (IntAct/BioGRID) [PMID 25416956, 32296183]; RIGI (BioGRID) [PMID 32513696]; SP1 (BIND) [PMID 3040262]; SPPL2B (IntAct/BioGRID) [PMID 28514442, 33961781]; TAF1 (BIND) [PMID 15899964, 15988478]; TCTN2 (IntAct/BioGRID) [PMID 28514442, 33961781]; TFAP2A (BIND) [PMID 3040262]; TMEM106A (BioGRID) [PMID 33961781]; TMPRSS11B (IntAct/BioGRID) [PMID 28514442, 33961781]; YBX1 (BIND) [PMID 15750632]; ZEB1 (BIND) [PMID 15674322].